# alpha-1,4-mannosyltransferase activity

Organism: Xenopus laevis
Source: Gene Ontology annotations
Aspect: molecular function
Evidence codes: IEA electronic annotation

Catalysis of the transfer of a mannose residue to an oligosaccharide, forming an alpha-(1->4) linkage.

Genes annotated directly (1):
- pigm.L (phosphatidylinositol glycan anchor biosynthesis class M L homeolog): enables, IEA

Identifier: GO:0051751
Parent terms: is a mannosyltransferase activity
